# Acute Myeloid Leukaemia

Organism: Homo sapiens
Source: Harmonizome dataset DisGeNET Gene-Disease Associations
Set type: disease
Association: gene-disease associations curated from genetic association studies
Measurement: genetic association by data aggregation from genome-wide association and other genetic association studies

Genes (107):
FAS, CMPK1, MDM2, CHEK1, HOXB9, CSF2, FANCB, PHF6, DNMT3A, CARTPT, KAT6A, CXCL9, MECOM, CXADR, BCL11A, CPOX, PRKAA1, MLLT3, ABCB1, TBX22, CEBPA, FLT3, SIRPA, IDH1, GATA2,
MTF2, PRKAA2, PRKCH, MT1E, CREBBP, NR1I3, NCR1, IDH2, MLF1, HMGB1, RB1, XIAP, DCK, HMGA2, ZMYND11, NFKB1, TET2, PTPN11, MTOR, KRAS, PIK3CA, HLA-A, CCR7, FGFR1, RUNX1,
MAP2K7, KLRC4-KLRK1, CSF3, FLT4, CD34, TP53, POLR2A, NUP98, PRKAB1, AKT1, DDX41, PRKAR1A, ASRGL1, CPA3, RUNX3, CBFB, NEDD8, MME, NCR2, BCL10, RUNX1T1, RET, NPM1, BCL2L1, DYRK1A,
PROM1, NRAS, EBP, MYH11, ABCG2, AMACR, KMT2A, EZH2, ETV6, ELL, CD19, CCL28, ARR3, SRSF2, TRIM13, TBC1D9, NTRK3, IDUA, IL2, NCR3, CD47, CD33, MPO, CASR, CDK9,
BCL2, KLRK1, SPG7, PTEN, MN1, IL3RA, PDGFRA

Link: https://www.disgenet.org/browser/0/1/0/C0522631
